# protein tyrosine phosphatase activity

Organism: Rattus norvegicus
Source: Gene Ontology annotations
Aspect: molecular function
Evidence codes: EXP inferred from experiment; IBA biological aspect of ancestor; IDA direct assay; IEA electronic annotation; IGI genetic interaction; IMP mutant phenotype; ISO sequence orthology; ISS sequence or structural similarity; NAS non-traceable author statement; TAS traceable author statement

Catalysis of the reaction: protein tyrosine phosphate + H2O = protein tyrosine + phosphate.

Genes annotated directly (30):
- Acp1 (acid phosphatase 1): enables, IDA PMID:7686862; IEA; ISS; IBA; 1 more
- Cdc25a (cell division cycle 25A): enables, EXP PMID:10373478; IEA; IBA; ISO
- Cdc25b (cell division cycle 25B): enables, IEA; ISS; IBA
- Cdkn3 (cyclin-dependent kinase inhibitor 3): enables, IEA; ISS; IBA; ISO
- Dusp12 (dual specificity phosphatase 12): enables, EXP PMID:10913113; IEA
- Dusp15 (dual specificity phosphatase 15): enables, IEA; ISS; IBA; ISO
- Dusp4 (dual specificity phosphatase 4): enables, EXP PMID:7782322; IEA; ISS; ISO
- Dusp5 (dual specificity phosphatase 5): enables, IEA; ISS
- Epm2a (EPM2A glucan phosphatase, laforin): enables, IBA; ISO
- Pald1 (phosphatase domain containing, paladin 1): enables, IBA
- Pten (phosphatase and tensin homolog): enables, IEA; ISS; IBA; ISO
- Ptp4a1 (protein tyrosine phosphatase 4A1): enables, IDA PMID:8196618; IEA; IBA; ISO
- Ptpn1 (protein tyrosine phosphatase, non-receptor type 1): enables, IMP PMID:17563729; IDA PMID:7711057; IEA; ISO
- Ptpn11 (protein tyrosine phosphatase, non-receptor type 11): enables, IDA PMID:15272025; IDA PMID:15378208; IDA PMID:7512964; IDA PMID:7711057; 2 more
- Ptpn12 (protein tyrosine phosphatase, non-receptor type 12): enables, IDA PMID:7957881; IEA; ISO
- Ptpn21 (protein tyrosine phosphatase, non-receptor type 21): enables, IDA PMID:7805871; IEA; IBA
- Ptpn5 (protein tyrosine phosphatase, non-receptor type 5): enables, IDA PMID:19625523; IEA; IBA; ISO
- Ptpn6 (protein tyrosine phosphatase, non-receptor type 6): enables, TAS PMID:11157073; IEA; ISS; ISO
- Ptpn9 (protein tyrosine phosphatase, non-receptor type 9): enables, IDA PMID:11971009; IEA; ISS; IBA; 1 more
- Ptpra (protein tyrosine phosphatase, receptor type, A): enables, IDA PMID:19812040; IEA; ISS; IBA; 1 more
- Ptprc (protein tyrosine phosphatase, receptor type, C): enables, IGI with UniProtKB:P06800 (part of T cell receptor signaling pathway) PMID:12496963; IEA; ISS; IBA; 1 more
- Ptpre (protein tyrosine phosphatase, receptor type, E): enables, NAS PMID:8579581; IEA; IBA; ISO
- Ptprf (protein tyrosine phosphatase, receptor type, F): enables, IDA PMID:8068021; IEA; ISS; IBA; 1 more
- Ptprg (protein tyrosine phosphatase, receptor type, G): enables, NAS PMID:9016795; IEA; IBA; ISO
- Ptprk (protein tyrosine phosphatase, receptor type, K): enables, TAS PMID:10383829; IEA; ISO
- Ptpro (protein tyrosine phosphatase, receptor type, O): enables, IDA PMID:9032477; IEA; ISO
- Ptprr (protein tyrosine phosphatase, receptor type, R): enables, TAS PMID:7814416; IEA; IBA; ISO
- Ptprs (protein tyrosine phosphatase, receptor type, S): enables, IDA PMID:8068021; IEA; IBA; ISO
- Ptprv (protein tyrosine phosphatase, receptor type, V): enables, IMP PMID:7527035; IEA; IBA
- Ptprz1 (protein tyrosine phosphatase, receptor type Z1): enables, IDA PMID:11381105; IDA PMID:16814777; IDA PMID:21890632; IEA; 3 more

Genes annotated directly: enables, IEA (27):
Tpte2, Dusp14, Eya4, Mtmr2, Dusp26, Dusp8, Ssh2, Mtmr14, Ptprn2, Dusp14l1, Ssh3, Ssh1, Mdp1, Dusp16, Ptprq, Rngtt, Dusp9, Cdc25c, Dusp28, Ptpmt1, Mtmr1, Dusp23, Ptpdc1, Cdc14a, Mtmr7,
Mtmr4, Ptprd

Genes annotated directly: enables, IEA; ISO (23):
Acp4, Cdc14b, Dusp10, Dusp13a, Dusp13b, Dusp2, Dusp22, Dusp3, Dusp6, Eya3, Ptpn18, Ptpn22, Ptpn23, Ptpn3, Ptprb, Ptprh, Ptprj, Ptprt, Ptpru, Ssu72, Timm50, Tns2, Ubash3b

Genes annotated directly: enables, IEA; IBA; ISO (7):
Ptpn14, Ptpn13, Dusp21, Eya2, Ptprm, Dusp18, Eya1

Genes annotated directly: enables, ISO (4):
Dusp11 Mtmr3 Ppp2ca Ptk2

Genes annotated directly: enables, IEA; ISS; ISO (6):
Ptpn2 Dusp1 Dusp7 Acp3 Pgp Dusp29

Genes annotated directly: enables, IEA; IBA (5):
- Ptp4a2 (protein tyrosine phosphatase 4A2)
- Ptpn7 (protein tyrosine phosphatase, non-receptor type 7)
- Ptpn4 (protein tyrosine phosphatase, non-receptor type 4)
- Ptp4a3 (protein tyrosine phosphatase 4A3)
- Ptp4a2l1 (protein tyrosine phosphatase 4A2 like 1)

Shown not to apply (3):
- Ptprn (protein tyrosine phosphatase, receptor type, N): enables, ISS; ISO
- Hacd2 (3-hydroxyacyl-CoA dehydratase 2): enables, ISO
- Ptpn20 (protein tyrosine phosphatase, non-receptor type 20): enables, IBA

Identifier: GO:0004725
Parent terms: is a phosphoprotein phosphatase activity
Child terms with annotated genes: non-membrane spanning protein tyrosine phosphatase activity (10); transmembrane receptor protein tyrosine phosphatase activity (5); MAP kinase tyrosine phosphatase activity (6)
